Gene set: GOCC_CALYX_OF_HELD
Species: Homo sapiens
Database: MSigDB 2026.2.Hs, GO cellular component
Description: calyx of Held
Exact source: GO:0044305

Members (19):
- ACTB (actin beta)
- ACTG1 (actin gamma 1)
- ADORA1 (adenosine A1 receptor)
- CALB1 (calbindin 1)
- CALM1 (calmodulin 1)
- CALM2 (calmodulin 2)
- CALM3 (calmodulin 3)
- CPLX1 (complexin 1)
- CPLX2 (complexin 2)
- ITSN1 (intersectin 1)
- KCNA2 (potassium voltage-gated channel subfamily A member 2)
- KCNC1 (potassium voltage-gated channel subfamily C member 1)
- KCNK2 (potassium two pore domain channel subfamily K member 2)
- NOS1 (nitric oxide synthase 1)
- PRKCB (protein kinase C beta)
- PRKCG (protein kinase C gamma)
- TPRG1L (tumor protein p63 regulated 1 like)
- TSPOAP1 (TSPO associated protein 1)
- UNC13C (unc-13 homolog C)
